Organism: Homo sapiens
Source: Rat Genome Database disease ontology annotations
Evidence codes: IAGP association of genotype and phenotype

Genes annotated directly (2):
- COLEC11 (collectin subfamily member 11): IAGP from ClinVar PMID:25741868
- CHD7 (chromodomain helicase DNA binding protein 7): IAGP from ClinVar PMID:21554267

Further genes annotated to more specific terms (3):
COLEC10, MASP1, SLC26A2

Disease: 3MC syndrome
A syndrome characterized by blepharophimosis, blepharoptosis, highly arched eyebrows hypertelorism, cleft lip and palate, postnatal growth deficiency, cognitive impairment, hearing loss and, in a smaller percentage of cases, craniosynostosis, radioulnar synostosis and genital and vesicorenal anomalies. It encompasses four disorders that were previously designated the Malpuech, Michels, Mingarelli and Carnevale syndromes.
Identifier: DOID:0060225
Synonyms: craniofacial-ulnar-renal syndrome; Malpuech-Michels-Mingarelli-Carnevale syndrome
Parent terms: is a autosomal recessive disease; is a syndrome; is a Multiple Abnormalities; is a Craniofacial Abnormalities
Child terms with annotated genes: 3MC syndrome 1 (2); 3MC syndrome 2 (3); 3MC syndrome 3 (3)
